Abnormal Liver Sinusoid Morphology MP:0008989
Mus musculus, Enrichr library MGI Mammalian Phenotype Level 4 2024

Set type: genes associated with a phenotype
Resource: http://www.informatics.jax.org/

Genes (9):
- Ahr (aryl-hydrocarbon receptor)
- Foxm1 (forkhead box M1)
- G6pc1 (glucose-6-phosphatase catalytic subunit 1)
- Lipa (lipase A, lysosomal acid type)
- Mfsd1 (major facilitator superfamily domain containing 1)
- Myb (Myb proto-oncogene, transcription factor)
- Nr1h4 (nuclear receptor subfamily 1, group H, member 4)
- Pygl (liver glycogen phosphorylase)
- Raf1 (Raf1 proto-oncogene, serine/threonine kinase)
